# erythrocyte differentiation

Organism: Xenopus tropicalis
Source: Gene Ontology annotations
Aspect: biological process
Evidence codes: IBA biological aspect of ancestor; IEA electronic annotation; ISS sequence or structural similarity

The process in which a myeloid precursor cell acquires specializes features of an erythrocyte.

Genes annotated directly (5):
- slc25a38 (solute carrier family 25 member 38): acts upstream of or within, ISS; IEA
- flvcr1 (FLVCR choline and heme transporter 1): acts upstream of or within, IEA | involved in, IBA
- atp5if1 (ATP synthase inhibitory factor subunit 1): acts upstream of or within, ISS
- lmo2 (LIM domain only 2): acts upstream of or within, ISS
- uba5 (ubiquitin like modifier activating enzyme 5): acts upstream of or within, ISS

Genes annotated directly: involved in, IBA (6):
epas1, casp3.2, jak2, epo, zfpm1, cdin1

Further genes annotated to more specific terms (17):
- hbe1.2 (hemoglobin subunit epsilon gene 2)
- smim1 (small integral membrane protein 1 (Vel blood group))
- hba4 (alpha-T4 globin, Putative ortholog of hemoglobin alpha chain)
- nemp1 (nuclear envelope integral membrane protein 1)
- LOC100216007 (uncharacterized LOC100216007)
- hbg2 (hemoglobin subunit gamma 2)
- hbe1 (hemoglobin subunit epsilon 1)
- hba2 (hemoglobin subunit alpha 2)
- hba-l4 (alpha globin larval-4)
- XB5745823 (uncharacterized XB5745823)
- hba-l3 (alpha globin larval-3)
- cul4a (cullin 4A)
- hbz (hemoglobin subunit zeta)
- hba3 (hemoglobin alpha 3 subunit)
- LOC101735171 (hemoglobin subunit beta-2)
- hbg1 (hemoglobin subunit gamma 1)
- hba1 (hemoglobin subunit alpha 1)

Identifier: GO:0030218
Synonyms: erythrocyte cell differentiation; erythropoiesis; RBC differentiation; red blood cell differentiation
Parent terms: is a myeloid cell differentiation; part of erythrocyte homeostasis
Child terms with annotated genes: enucleate erythrocyte differentiation (1); nucleate erythrocyte differentiation (1); erythrocyte development (17)
